microRNA set: polyubiquitin modification-dependent protein binding (GO:0031593)
Species: Mus musculus
Database: miEAA, GO Annotations indirect mature

microRNAs (55):
- mmu-miR-362-3p
- mmu-miR-324-3p
- mmu-miR-17-5p
- mmu-miR-3062-5p
- mmu-miR-669f-3p
- mmu-miR-329-3p
- mmu-miR-223-3p
- mmu-miR-363-5p
- mmu-miR-29a-3p
- mmu-miR-466n-5p
- mmu-miR-19b-3p
- mmu-miR-301b-3p
- mmu-miR-693-5p
- mmu-miR-155-3p
- mmu-miR-669m-5p
- mmu-miR-5101
- mmu-miR-10a-5p
- mmu-miR-1903
- mmu-miR-692
- mmu-miR-298-5p
- mmu-miR-10b-5p
- mmu-miR-1199-5p
- mmu-miR-362-5p
- mmu-miR-1195
- mmu-miR-466h-5p
- mmu-miR-1958
- mmu-miR-881-3p
- mmu-miR-466m-5p
- mmu-miR-758-3p
- mmu-miR-3082-5p
- mmu-miR-339-5p
- mmu-miR-1952
- mmu-miR-26a-5p
- mmu-miR-129-5p
- mmu-miR-706
- mmu-miR-495-3p
- mmu-let-7b-5p
- mmu-miR-466i-3p
- mmu-miR-9-5p
- mmu-miR-709
- mmu-miR-763
- mmu-miR-3093-5p
- mmu-miR-3089-5p
- mmu-miR-3072-3p
- mmu-miR-742-3p
- mmu-miR-29c-3p
- mmu-miR-29b-3p
- mmu-miR-1192
- mmu-miR-1224-5p
- mmu-miR-466j
- mmu-miR-188-5p
- mmu-miR-1943-5p
- mmu-miR-3102-3p
- mmu-miR-876-5p
- mmu-miR-297a-5p
